# RVH421 SKIN FV1

Organism: Homo sapiens
Source: Enrichr library DepMap CRISPR GeneDependency CellLines 2023
Set type: genes whose CRISPR knockout reduces the fitness of a cancer cell line
Resource: https://depmap.org/

Genes (329):
CIT, DSCC1, NAF1, SOWAHC, PTK2, ILK, ATAD5, SPTSSA, RGPD4, PIF1, CCNF, RNF168, STAU1, HSP90AA1, VCL, MED7, CXXC1, PPP6C, ADAT3, SEPTIN9, RIC8A, KMT2A, WARS2, UBE4B, ZNF638,
ZC3H13, NXT1, PRKAR1A, BCAR3, TKT, CERT1, SIVA1, CKS2, NMNAT1, SDHA, GON4L, HSD17B4, ANKRD52, HEATR3, FAF2, CDIN1, BRD2, C9orf78, CNOT7, TIGD3, EMC4, DROSHA, PHF12, OTUB1, HIF1AN,
RPRD1B, SETD2, ZEB2, ZC3H3, NABP2, TSPYL5, ERCC6L, PRAMEF18, CARM1, GTSF1, KRTAP5-1, MUS81, PAXIP1, MAP3K7, TRAF2, MICOS10, TPRKB, SVBP, PFAS, ACACA, LPAR1, PSTK, CUL4B, MARK2, SEPHS2,
DHODH, PTDSS1, CDS2, FLII, BIRC6, PRDX1, UBE2V1, ATP5ME, RAPGEF1, AGAP9, FAM25A, MMGT1, ITGB5, PGM3, PPME1, UCHL5, DIAPH3, ADRM1, SIX1, CACNB3, SLC7A5, OR6C6, C3orf38, ALX3, ARID4B,
UMPS, CAD, VPS4A, ALG10B, ZBTB7A, GOT2, RELA, MBLAC1, BCAR1, RHOA, MBTPS2, PDS5A, PBRM1, SCG5, NDUFA13, LMNA, PSMG1, SIAH1, TMX2, MCMBP, PRPF39, UBE2S, COQ2, HNRNPUL2, UBIAD1,
TEAD3, C19orf25, NSMCE2, HNRNPA1L2, CA5A, COG7, ELAVL1, RSRC2, NSUN4, TLN1, ZFC3H1, ESCO2, OR4C46, DPY30, HUS1, INHBE, FPGS, KDSR, PI4KB, LIAS, PTTG1, HNRNPA1, KIF18B, RBIS, UBA6,
KIF2A, ELMO2, GOLGA6L6, PRUNE1, POLE3, SLC38A2, TAF6L, LEMD2, CNOT2, CYB5R4, BMPR1A, TFPT, ASPM, ATIC, COA5, SLC25A19, TRNAU1AP, TWF2, SSX5, UNC50, WDR73, ARTN, EGLN1, LENG8, HID1,
OTUD5, ATXN10, TRMT10C, PPCDC, ASIC1, OR8I2, MGAT1, ZFP36L2, STN1, VPS52, YAP1, VPS53, GLRX3, KATNB1, ARID1A, CYB5B, TEAD1, DPY19L2, UQCRQ, MRPS25, WAC, SLC20A1, NASP, DICER1, ITGA5,
KIF14, ITGAV, NAMPT, RPL41, GART, KMT2D, ADSS2, FERMT2, CNN2, BIRC2, TSEN34, SCRN2, DET1, GLRX5, SLX4, RPP25L, METTL15, TAF3, STAMBP, EEFSEC, SPAG5, DOCK7, RCOR2, LUC7L2, SDHAF2,
ARHGAP11A, CIMAP3, COXFA4, BRAT1, RIF1, COP1, PKN2, CUL2, MTHFD1, RNF31, SLIRP, ATXN7L3, VEZT, CASC3, TMEM41B, SEPSECS, PPP6R3, DDA1, TPK1, CTAGE9, STK40, ANKRD17, UBE2Z, PUM1, VPS54,
USP17L10, CTC1, FANCM, SNAI2, NFRKB, SLC3A2, TEN1, EAF1, SLC7A1, IER2, SPATA31A7, GNA13, C18ORF21, COG5, GPI, MAP3K11, PEA15, LRCH3, UGP2, THAP5, WDR44, DUSP4, ZNF281, PEX2, ACSL3,
SAP130, POT1, PGP, CSDE1, CEBPB, BAP1, WAPL, UTP14A, TRADD, TCERG1, TIMM8A, CIAO2A, PDCL3, PCNX3, IKBKG, INTS13, OR2L5, LIG1, SPTLC2, MAFF, CHTF8, SCAF8, COG6, ARMH3, EMC2,
NFE2L2, RFK, INTS14, FOXM1, PEX6, NDE1, ORC3, KRTAP9-6, SDHB, RSU1, BSG, LCMT1, ZNRD2, GOLGA8N, ENO1, ACOX1, PTPN1, UQCR11, SOCS3, OR1E2, FZR1, NSMCE1, CTDNEP1, DLST, CDK6,
COX10, RPIA, CERS2, G6PD
